Organism: Schizosaccharomyces pombe
Source: Gene Ontology annotations
Aspect: biological process
Evidence codes: IC inferred by curator; IEA electronic annotation

Genes annotated directly (1):
- cut6 (acetyl-CoA/biotin carboxylase): involved in, IC; IEA

GO term: malonyl-CoA biosynthetic process
The chemical reactions and pathways resulting in the formation of malonyl-CoA, the S-malonyl derivative of coenzyme A.
Identifier: GO:2001295
Synonyms: malonyl-CoA anabolism; malonyl-CoA biosynthesis; malonyl-CoA formation; malonyl-CoA synthesis
Parent terms: is a acyl-CoA biosynthetic process; is a malonyl-CoA metabolic process
